Organism: Mus musculus
Source: miEAA, miRWalk GO mature

microRNAs (2):
mmu-miR-425-5p, mmu-miR-9-5p

microRNA set: GO0040023 establishment of nucleus localization
